Organism: Rattus norvegicus
Source: Rat Genome Database, Mammalian Phenotype annotations

Genes whose perturbation gives this phenotype (1):
- Cftr (CF transmembrane conductance regulator): PMID:24608905

Phenotype: abnormal trachea gland morphology
any structural anomaly of the tubuloacinar seromucous glands located principally in the submucosa of the trachea whose excretory ducts pass through the lamina propria to the tracheal lumen; they secrete mucus, lysozyme, defensins, and other agents that help protect the lungs from particles and infectious agents; in the mouse, they are restricted to the upper trachea, more specifically to the regions between the first few cartilage rings, with the precise distribution depending on genetic background
Identifier: MP:0013494
Synonyms: abnormal glandula trachealis morphology; abnormal glandulae tracheales morphology; abnormal trachea submucosal gland morphology; abnormal tracheal gland morphology
Parent terms: is a abnormal trachea submucosa morphology; is a abnormal submucosal gland morphology
